Organism: Homo sapiens
Source: miEAA, NPInter mature

microRNAs (26):
hsa-miR-1323, hsa-miR-548o-3p, hsa-miR-7-1-3p, hsa-miR-550a-5p, hsa-miR-944, hsa-miR-181c-3p, hsa-miR-1305, hsa-miR-181d-5p, hsa-miR-219a-1-3p, hsa-miR-335-3p, hsa-miR-452-3p, hsa-miR-548x-3p, hsa-miR-616-3p, hsa-miR-181a-3p, hsa-miR-548d-3p, hsa-miR-549a-3p, hsa-miR-7-2-3p, hsa-miR-4262, hsa-miR-607, hsa-miR-3138, hsa-miR-181b-5p, hsa-miR-548u, hsa-miR-641, hsa-miR-214-3p, hsa-miR-373-3p,
hsa-miR-570-3p

microRNA set: LAS1L
